# cataract 7

Organism: Danio rerio
Source: Alliance of Genome Resources disease annotations
Evidence codes: IEA electronic annotation

A cataract that has material basis in variation in the region 17q24.

Associated genes (12):
- crygm2a (crystallin, gamma M2a): implicated via orthology, IEA based on CRYGD (Hsa)
- crygm2b (crystallin, gamma M2b): implicated via orthology, IEA based on CRYGD (Hsa)
- crygm2c (crystallin, gamma M2c): implicated via orthology, IEA based on CRYGD (Hsa)
- crygm2e (crystallin, gamma M2e): implicated via orthology, IEA based on CRYGD (Hsa)
- crygm2f (crystallin, gamma M2f): implicated via orthology, IEA based on CRYGD (Hsa)
- crygm4 (crystallin, gamma M4): implicated via orthology, IEA based on CRYGD (Hsa)
- crygm5 (crystallin, gamma M5): implicated via orthology, IEA based on CRYGD (Hsa)
- crygm6 (crystallin, gamma M6): implicated via orthology, IEA based on CRYGD (Hsa)
- crygm7 (crystallin, gamma M7): implicated via orthology, IEA based on CRYGD (Hsa)
- crygmxl1 (crystallin, gamma MX, like 1): implicated via orthology, IEA based on CRYGD (Hsa)
- crygs3 (crystallin, gamma S3): implicated via orthology, IEA based on CRYGD (Hsa)
- si:dkey-57a22.14 (si:dkey-57a22.14): implicated via orthology, IEA based on CRYGD (Hsa)

Identifier: DOID:0110260
Synonyms: cataract 7, cerulean type; CCA1; cerulean cataract; congenital cataract, blue dot type 1; congenital cataract, cerulean type 1; CTRCT7
Parent terms: is a autosomal dominant disease; is a cataract
